# glial cell migration (GO:0008347)

Organism: Rattus norvegicus
Source: miEAA, GO Annotations indirect mature

microRNAs (4):
rno-miR-190a-5p rno-miR-200a-3p rno-miR-27b-3p rno-miR-93-5p
